GRHL2 (grainyhead like transcription factor 2)
Homo sapiens, ChEA3 tissue library, all tissues

Content: genes co-expressed with the factor in samples of this tissue

Co-expressed genes (300):
CDH1, ESRP2, EPN3, RAB25, ESRP1, FOXA1, NHSL3, MYO5C, SLC9A2, SACK1H, AP1M2, SPINT1, PROM2, CLDN4, CYB561, EHF, JUP, IQANK1, CDC42BPG, KRT8, XBP1, TACSTD2, ST14, KRT19, KRT18,
SACK1B, EMP2, PKP3, CGN, GATA3, NECTIN4, MYO5B, STARD10, TRPS1, ZBTB42, ERBB3, DSP, TRIM37, F11R, HID1, ALDH3B2, SPDEF, IRF6, LRATD2, LAD1, ARHGEF5, MAL2, PERP, CTNND1, HOXC13,
EVPL, CDS1, ZNF217, SMARCD2, EPPK1, CREB3L4, JPT2, MLPH, ATP2C2, PRSS22, ELMO3, CELSR1, RP11-40A7.2, TJP3, PATJ, BICDL2, MYH14, PTPRF, MCCC2, NCOA3, C1orf116, SEC16A, PPL, GALNT3, CSDE1,
CD9, GREB1, CLDN7, CNOT12, TFAP2C, ANXA9, IGSF3, FHIP1A, SSH3, WWC1, PRLR, RPS6KB1, RHOD, KIAA1217, ESR1, ELF3, KRT80, SLC39A6, LSR, SCNN1A, TMPRSS2, BAIAP2L1, CANT1, TFF1, CLDN3,
CCDC6, TMC4, BCAS3, FKBP4, DDR1, ABCA12, CMTM4, CASZ1, C9orf152, STEAP2, CWH43, PRSS8, SHROOM3, FXYD3, TTC39A, EPS8L1, TRIM29, ARHGAP8, SPTSSB, SPINT2, SOWAHB, RBM47, MYO6, EZR, GABRP,
HSPB1, PSMD6, C6orf132, BCAM, CDH3, ARHGEF16, VTCN1, ZNF664, DSG2, SYTL2, USP43, KIAA1671, EPS8L2, AKT1, NUMA1, TRPV6, NKX3-1, PARD6B, USP32, SH3GLB2, RAD23B, GSE1, AR, DLG5, ACACA,
PLA2G4F, TJP1, NHERF1, FLNB, CEP170B, KLF5, FOLH1, ARHGEF34P, TSPAN15, EIF4G1, PLXNB2, SLC44A4, ADAM15, DSC2, LLGL2, FZD6, AQP3, RARG, ARHGEF37, SEMA3C, EEF1A2, RHPN2, ABHD2, SLC38A1, PGR,
DAG1, MUC16, MPP7, TPD52L1, USP54, NECTIN1, ADGRF4, ANO1, RIPK4, SORD, RBBP8NL, TMPRSS13, CDC50B, PCDH1, LURAP1L, TANC1, RAB3D, BLTP2, CAMSAP3, SOX13, CORO1B, ARRDC1, CLDN1, ITGB6, HIPK1,
ERGIC1, SDC4, CLTC, ANXA3, SCEL, SLC12A2, KLK4, GRHL3, B3GNT3, VANGL1, RAB1B, LYPD3, SAPCD2, CCDC85C, CLMN, KCTD3, DSC3, S100A14, PRR15, ARHGAP35, MAP7, HACD2, SULT2B1, AGR3, CAPN1,
CPT1A, PIEZO1, TC2N, EPCAM, CLDN8, PPP1R13L, ATP8B1, BCL9L, TSPAN13, CDC42BPB, PCNX3, TBC1D9, GIPC1, MUC1, HOXB13, SULF2, TMEM64, TMEM184A, VWA1, PAX9, CRYBG2, CACNG4, CTNNA1, ARHGEF35, PLEKHS1,
CD24, ANXA8L1, LYPD6B, TSPAN1, CKMT1A, SEMA3F, GJB3, CBLC, BRIP1, NET1, SLC19A2, HDLBP, FAM120A, TMOD3, TDRD1, CYP4Z2P, C11orf52, SDC1, PTPN3, LRBA, TMEM132A, PTPA, CNKSR1, POF1B, CRB3,
SPOPL, CNNM4, YBX2, GNPNAT1, DLX3, SPTBN2, KDF1, HOMER2, DOP1B, APPBP2, MARK2, CCDC47, A2ML1, ARHGAP39, WFDC2, N4BP3, HR, ARFGEF3, IRX5, WWC3, GRB7, CACNA1H, WWP1, SLC22A23, BNIPL
